Organism: Homo sapiens
Source: HumanCyc, ConsensusPathDB

Genes (4):
ACACA, ACACB, FASN, MCAT

Pathway: fatty acid biosynthesis initiation
